Phenotype: decreased glucan 1,3-alpha-glucosidase activity
Species: Schizosaccharomyces pombe
Database: PomBase single-locus phenotype annotations
Description: A molecular function phenotype in which the observed rate of glucan 1,3-alpha-glucosidase activity is decreased.
Identifier: FYPO:0007797
Synonyms: reduced glucan 1,3-alpha-glucosidase activity
Parent terms: is a abnormal glucan 1,3-alpha-glucosidase activity

Genes whose perturbation gives this phenotype (2):
- gbs1 (glucosidase II beta subunit Gbs1): gbs1-R437K (amino_acid_mutation, Not assayed or wild type, Enzyme assay data) PMID:19605557; gbs1-Q407E (amino_acid_mutation, Not assayed or wild type, Enzyme assay data) PMID:19605557; gbs1-E456Q (amino_acid_mutation, Not assayed or wild type, Enzyme assay data) PMID:19605557; 1 more
- gls2 (glucan 1,3-alpha-glucosidase Gls2): gls2delta (deletion, Enzyme assay data) PMID:19605557
